Organism: Homo sapiens
Source: GenCC gene-disease validity submissions

Genes (4):
- EDNRB (endothelin receptor type B): supportive (autosomal dominant, Orphanet)
- EDN3 (endothelin 3): supportive (autosomal dominant, Orphanet) PMID:19764030; limited (autosomal dominant, PanelApp Australia) PMID:9359047 PMID:10231870; strong (autosomal recessive, PanelApp Australia) PMID:8630502 PMID:9359047
- SOX10 (SRY-box transcription factor 10): supportive (autosomal dominant, Orphanet) PMID:22378281 PMID:24311220
- MITF (melanocyte inducing transcription factor): supportive (autosomal dominant, Orphanet) PMID:30612693

Disease: Waardenburg-Shah syndrome
Identifier: MONDO:0019518
